Gene set: Orbital area, lateral part, layer 6a
Species: Mus musculus (genes given as human orthologs)
Database: Harmonizome dataset Allen Brain Atlas Adult Mouse Brain Tissue Gene Expression Profiles
Set type: tissue
Association: gene-tissue associations by differential expression of gene across tissues
Measurement: gene expression by in situ hybridization

High expression (541):
C1orf50, LY6G5C, FLJ22184, TLR2, ADGRL1, MELK, REG4, ATP23, SMIM7, UQCC4, TNPO2, EPHB6, PON3, HAGH, PPME1, CYP27B1, ATP6V0C, MTERF1, SASH3, TEN1, TMEM258, CASK, CYFIP2, ZNF668, SLC33A2,
TRIM23, RAD52, SLC2A9, CYP17A1, SREBF2, WDR4, SELE, FANCD2, NUDT19, CNGA1, ASAP2, KIAA1191, FYRD1, TANGO2, CTBS, PRSS27, RAB33A, TYROBP, ZDHHC24, COLGALT2, MYL4, ZFYVE21, SGTB, SPATA31F1, GANC,
NANOS1, SMAP1, CENPB, SLC2A6, GFRA2, PDZD7, SNAP25, SLITRK1, SEL1L, HS3ST2, TP53INP2, PAK5, UBQLN4, GLI3, MTDH, GMPR, FHOD3, SLC22A1, H1-3, R3HCC1L, CD300LB, TFEB, GZF1, ABCD1, KRT80,
IFNB1, SNX13, TP63, CDH10, KATNIP, EVC2, SPATA32, LRP1, MRPL3, CIT, NGRN, NDST1, DCLRE1C, DIO3, RNF126, OR10V1, WNT10A, ADRA1A, ARPP19, CBY1, ADRA2C, TDRD5, SSU72, ECD, ST6GAL2,
TTC9B, CHSY3, RASSF10, UBN1, GDNF, KDELR1, ARHGAP25, PPFIA3, CWC25, KCND1, TOGARAM1, ACTR6, PRKAR1B, IER5L, DUSP3, GCDH, TMEM107, TMEM63C, MYBPHL, MGST2, GPR82, C15orf40, SLC24A2, MRPL38, CDIPT,
SNUPN, FOXRED2, HERPUD2, MED11, MTERF2, ATP2B2, PCLO, CCDC124, LRFN2, PLCL2, ZNF416, PCNP, EGR4, CLDN14, SLC1A5, SLC35F4, TRMT10C, SFT2D1, TSHR, PCNX2, VWC2L, ULBP1, TFEC, NMT1, ZFAT,
LPCAT4, MAPK11, BMP2K, LOC100129520, CXXC5, EPN2, CYP4F2, PUM1, DPM1, SLC17A5, CDK2AP2, SHISA4, MKNK2, ELP5, KIAA0319, KIAA1217, YRDC, CCL21, DMXL2, NLRC3, PIP4K2C, HACE1, RNF8, SMARCAD1, TBL1X,
ACMSD, SERINC2, PKP4, DDHD2, KAT2A, NT5C3A, LARP7, UNC13A, PCDHB11, NPHP1, ZBTB18, TMEM220, TEX56P, DKK3, ZBTB43, GIPC1, RBM44, NOP14, CYB5A, ROCK1, OR7A17, TEX28, ARFGEF1, TBR1, FHIP2B,
NUDT3, BBIP1, TEPSIN, NEU1, HS2ST1, GPC2, AKAP6, LY6E, AFAP1L1, LARGE1, AGBL4, RIOX1, RANBP9, PPP3R1, INPPL1, EID1, ATP6V1D, ROCK2, NPLOC4, TRIM50, SCYL3, TRPV2, WARS2, POLA1, MADD,
MMP17, SPRR3, SP2, FAM228A, BMP3, NCBP2, TMEM74, PSMD8, DNAI1, ZNF646, NUDT11, TMEM14A, YIPF1, COL12A1, TBC1D23, GNGT2, FAM131B, PTPRU, PRDM1, SUSD5, ARPC3, VCPIP1, PURB, TBC1D24, STRBP,
CFAP90, CCL1, CETN1, PRADC1, PPP3CB, SDHB, ASAP1, FGFR1OP2, HIVEP1, CGGBP1, IMP4, SPACA9, FBLN2, TADA3, PIK3R1, SPIRE1, ZNF146, IL1RN, RHOU, PRICKLE1, PXMP4, HSPA4, IGSF21, TMEM196, GCFC2,
PTPN20, SLC39A2, ADAM18, PHF24, BLOC1S3, ZBTB12, SIRT4, TLE4, TM4SF5, ZNF260, ADCY2, ATP6V0D1, GPR34, RBM18, OXSM, VPS8, RGS11, ZNF287, MYO5A, GNPDA1, ACAP3, KRT79, STRN4, C19orf67, GPATCH1,
CHN1, ZFTA, DUSP14, RNF151, TIMM23, SCAI, KCNH7, RNF133, RAPGEF6, RUNX2, RFC2, SYNGR4, TSPAN5, PLXNA2, TEX10, KIAA1549L, ISG20L2, SLITRK5, KCTD13, HK1, ARRDC5, SUPT4H1, BSN, PGAM5, ADRB1,
C17orf67, SATB2, VMP1, DUT, STIM2, PKN1, FRRS1L, SV2B, NSMCE3, GDF5, SSTR4, AFG1L, LYPLA2, PRSS12, MIB1, KLF9, CDC42SE1, CPPED1, TRMT44, FOXG1, BRK1, SEPHS1, ABCC12, SH3GLB2, USP13,
RTN4RL2, DYRK2, FUT2, KPNB1, RAB39B, PPP1R21, AP1AR, UBE2E2, IL17D, BCL2L11, ST6GALNAC6, ACVR1B, GPATCH2, SLC34A2, GPD1, CADM4, TMEM151A, TTLL10, CSNK1A1, HACD2, EPOP, ZDHHC9, FERD3L, SLC29A2, SLC19A3,
MAIP1, ARHGAP1, HERC4, VAMP2, IER5, BTBD10, TKTL1, PDPK1, STK31, CSTF2T, SMYD3, TMEM114, NPHS1, RTN3, ZFAND1, SEC11A, ARNT2, FFAR3, ATP5PD, HTR2A, B3GALT2, TMEFF1, CYB5R2, LDLRAD4, BRSK2,
COX17, TRIM33, RFTN2, USP44, AHRR, VPS35, PODN, SLC35F3, SCUBE1, UMPS, KLF10, AP1S3, NDUFC2, SSBP3, APBA2, AP1S1, GTSF1L, CPEB1, ITGAL, C6orf120, CEP57L1, LRRN4, PTP4A1, ABI2, BBS10,
GEMIN8, SCN2B, LOC100505478, EMC7, KCNIP3, GRIK3, TMEM102, DIRAS2, POLD3, KLF12, TRIM32, TMEM60, ME3, RINT1, EVI5, PRSS35, SDHAF2, TTC29, CIAO2A, WDSUB1, MCM4, SLC39A10, AHR, SULF2, CEP89,
DTX3L, HELT, PPID, HNRNPLL, PCDHGC5, MEFV, OXR1, CCDC80, VPS26A, DPP9, SAFB2, OTOA, TWNK, ATF6, SUMO2, RPS6KA3, TSSK1B, TPD52, GET3, APBB3, C8A, INF2, ZNF143, STX11, FHL2,
RAPGEF1, LACTB2, MDH1B, MLF2, SLPI, KCNT2, ERCC1, BNIP3, DDX41, CCDC12, DR1, NUP210L, SLC36A1, TMED9, GOLM2, CAP2, SHLD2, OC90, SLC35E2B, KRT34, IFT54, SCN2A, AIRIM, GRK6, HIPK4,
TCP1, ABCB6, SCAMP5, KIF3B, PSME4, JCAD, RAB7A, LIN7B, INTS14, ACKR3, S1PR3, KLK9, STAM, BRMS1, CDYL2, SDK2, POLR3D, FAM131A, SLC1A2, BABAM2, MAGI2, CBR4, SLC6A18, KIF6, TNNC1,
SEPTIN7, TRIM21, KCNH3, SYT12, FTSJ3, CATSPERZ, MYLK4, HIVEP3, B9D2, REM2, DMGDH, LRATD2, DCUN1D3, ZFYVE1, AP3S1, METTL9

Low expression (548):
NAGA, COLEC11, PRDM5, OTOP3, MAVS, KCTD19, GLB1L2, PDE6C, CNDP1, NME8, EPAS1, TRPM3, WFDC8, FANCI, CYSLTR1, HPN, TRIB3, QPRT, APOBEC3B, RCL1, FSHB, ZHX2, LDLR, MGP, TRAPPC3L,
SPATA21, MATN3, KICS2, PRPF38B, OR13D1, PKD1L2, DNAJB13, PTCRA, GJA1, NEK2, IZUMO3, GABRQ, AS3MT, PRSS42P, VASH2, HNF4A, HMGCS2, C1QTNF9B, RANBP10, UPP2, MANBA, RPRD2, COL1A2, CNTFR, PPP1R13B,
OR52B2, NR2E3, HLCS, MGMT, RTEL1, GK, CASTOR1, EML6, TFCP2, SNCG, PLCB3, CAV1, TXNIP, ARHGAP30, ZNHIT6, UBN2, GPR108, CYP3A7, USP18, DPH6, LGALS9B, GBP6, MITD1, CD79A, IL1R2,
PIGP, ZNF263, DNAJC21, IVD, APPL2, OLFML1, SLC6A9, PCDHA2, VPS11, TMED4, AGFG2, PIM3, DDR2, NDUFV3, CHLSN, FN1, TAAR5, SLAMF6, YARS1, PIERCE2, NRTN, MEX3A, ZBTB14, ZNF606, ZNF627,
MAP3K21, UBE2C, PRELP, SMO, SPZ1, AUH, VWA1, STOM, PLEKHF2, GNRH1, SPO11, ATP4A, GALNT1, MAGEE2, OR10C1, TNS2, BLMH, PRSS58, TRAM2, CGNL1, COMMD8, KLHDC8A, RAB3IL1, LCN10, RBPMS2,
C14orf39, JPT2, SHH, WNT16, REC114, ZSWIM1, EFEMP2, WFIKKN1, NR4A2, OR1N2, ENKD1, TMLHE, GFI1B, SLC43A1, EFCAB11, IRAG1, RASSF7, ENPP5, ERAP1, ZNF423, LY75, FGD6, FBLN1, STAT4, KLF1,
ORC3, AAAS, TSPAN6, ADI1, EARS2, AK8, MYADML2, NPBWR1, F3, REC8, STX18, TLN1, P2RY13, RHOD, RGSL1, DDX39A, RXRB, TTLL6, RELA, ZBTB42, PLEK, SUV39H2, PROX2, SEC16A, GLUL,
DMC1, ARFIP1, REG1A, TARS1, ZFHX3, GABRG1, NOP53, ATP1A4, CLU, SPINT2, DDB2, AVPI1, ADRM1, ALX1, PARP9, CBR1, TYSND1, CGRRF1, GPR37L1, SPARC, MFSD6L, G6PC2, DDRGK1, ZBTB7B, SLC19A1,
PPP1R10, CST3, SHMT1, ZNF341, IER3IP1, HCK, OR52L1, PRLR, DRC10, TEX12, VPREB3, NDUFS8, RREB1, GPC4, SCARB1, MRGPRX1, TLR1, DBT, ZFYVE19, BTG1, SFRP1, CEL, PLTP, SENP1, PLCD1,
EGFL8, PRLHR, SERPINA5, ADAMTS3, ALDOC, CHRNA1, FXYD1, DDX55, DOK2, PLA2G7, GNPAT, ABRACL, ANXA2, EFHD1, ECEL1, PNPLA2, OR1J1, NUAK2, SLC34A3, KPTN, BEX3, PLET1, HSPE1, SLC13A3, EIF4E3,
TAAR2, ASB6, SLC41A3, SNRNP35, HHAT, SLC5A6, ESYT1, FGFR3, CYP26A1, LTC4S, PRSS37, GLO1, CCNE2, AP3B1, TMCC2, SSPOP, MORC1, CFAP74, B3GNT4, C1orf52, NCR1, SECISBP2, SRGAP1, CLDN22, RHOJ,
G6PC3, KCNJ16, TSPAN8, AQP4, MED12, SLC7A5, TREML1, RAB30, CXCL10, FRG1, C5, PAM16, KCNA7, TMEM219, NRXN1, SCNN1G, MLC1, ELL3, GNA13, CAPZA1, FARS2, SNRPD2, PXYLP1, FBXL8, C2,
NUTF2, ERAS, POU2AF1, RPUSD4, FREM2, PCGF1, MRPS22, SPTA1, PPIL1, TIMP2, SFT2D2, CFAP276, RSU1, EPPIN, CALB2, VPS50, NLRP5, HAUS4, SLC22A6, WNT2B, GET4, STAG1, CDS2, APOE, BGN,
ERGIC1, S100A3, PRSS38, DTX1, GAL, LHX9, UNC119, CBY3, UBIAD1, RPS10, DNAJC17, METTL3, GJB6, GKAP1, PCOLCE, MRGPRX3, OSR2, DPY19L4, KANK2, ERCC6L, MFAP5, VEGFD, PEG10, HOXD8, ACSM2A,
CNN3, GFAP, INTS9, NOL10, EBF3, SLC29A4, CD320, PRSS41, PROM2, RASSF6, RCAN3, BBS2, ENO4, ALDH18A1, COL9A3, OTOS, IGFBPL1, UCP2, CARMIL3, RAB27A, CFAP97, RIPPLY2, CLIC6, PELI2, TM2D3,
ATP1A2, UBE2A, RABEP2, TTLL3, CRISPLD2, DDX17, CD81, CASQ1, SLC36A4, PTGIS, PICALM, SLC9A4, CCDC146, GSAP, EMILIN3, NID1, KRT27, SLC17A6, RILP, CCDC54, SERPING1, DYNC2H1, ATP1B2, CFAP299, CIAO1,
CFAP157, ISOC1, CAMK2D, DAPK2, MIA2, MNMIP1, SPATA4, AMPD3, ZNF790, UPK3B, PRRX2, ASTL, CACTIN, CYB561A3, GTF3C2, P4HB, TRAF5, LAX1, ZNF48, VCAM1, MAP4K4, GPR37, C10orf71, CRLF2, CRYBG1,
LRIG1, ANKRD52, RPS24, NLRP12, CCL24, PDE6B, JADE1, ATF3, ATP5MC1, P2RY14, CLK1, MMEL1, F9, QKI, FAM193A, OR51E1, KATNA1, SPRYD7, TMEM117, ABHD14B, KL, SSC5D, FSTL1, IKBKB, CPED1,
ITIH5, VIT, ETS1, ATG4B, TMEM176A, IRAK1, GPHA2, LYRM1, CD83, IL16, DNAAF2, VIM, PPOX, HSF2, STMN4, RING1, GPC3, CEP120, GAS1, KCNE2, CDH5, TMPRSS11D, BTD, CIITA, CCDC6,
VAV1, FAM163A, JAM2, ZFP69, KCNE4, IRF7, TMEM38B, BARHL2, EMC9, CCS, TMEM37, RIC8A, DLX1, LEFTY2, CYP26B1, MSX1, SNCAIP, TRARG1, OCLN, DSC2, PDHB, YIF1A, XAB2, TMEM128, DTNA,
ARMH4, GCAT, TOPORS, GHR, THEM4, SRSF2, HSPA14, BRWD3, KIF5B, GPS2, ANKRD33, EPHA1, COL1A1, RNF224, PTX3, LMX1B, PHKB, TMEM160, CPLANE1, CUL4B, ATP11A, TPST1, TATDN2, BBOX1, POLG2,
MTSS2, P3H4, PLAAT3, THADA, DUSP4, NEK1, CENPF, LYRM9, NFYC, LRRC45, AFF4, PRDM6, CFAP43, SNX27, RALB, ATP13A4, PTGDS, SLC18A2, FIGN, DCXR, TRPT1, P2RY1, UCP3
